Set: hsa-miR-510
Species: Homo sapiens
Database: Harmonizome dataset TargetScan Predicted Conserved microRNA Targets
Description: microRNA 510. microRNAs (miRNAs) are short (20-24 nt) non-coding RNAs that are involved in post-transcriptional regulation of gene expression in multicellular organisms by affecting both the stability and translation of mRNAs. miRNAs are transcribed by RNA polymerase II as part of capped and polyadenylated primary transcripts (pri-miRNAs) that can be either protein-coding or non-coding. The primary transcript is cleaved by the Drosha ribonuclease III enzyme to produce an approximately 70-nt stem-loop precursor miRNA (pre-miRNA), which is further cleaved by the cytoplasmic Dicer ribonuclease to generate the mature miRNA and antisense miRNA star (miRNA*) products. The mature miRNA is incorporated into a RNA-induced silencing complex (RISC), which recognizes target mRNAs through imperfect base pairing with the miRNA and most commonly results in translational inhibition or destabilization of the target mRNA. The RefSeq represents the predicted microRNA stem-loop. [provided by RefSeq, Sep 2009] (NCBI Entrez Gene Database, 574515)
Link: http://www.targetscan.org/cgi-bin/targetscan/vert_70/targetscan.cgi?mirg=hsa-miR-510
Set type: microRNA
Association: target gene-microRNA associations predicted using conserved miRNA seed sequences
Measurement: association by computational motif search

Genes (146):
- PPP2R5E (protein phosphatase 2 regulatory subunit B'epsilon)
- THOC2 (THO complex subunit 2)
- ALDH6A1 (aldehyde dehydrogenase 6 family member A1)
- DPCD (deleted in primary ciliary dyskinesia homolog (mouse))
- ST8SIA2 (ST8 alpha-N-acetyl-neuraminide alpha-2,8-sialyltransferase 2)
- SPOCK1 (SPARC (osteonectin), cwcv and kazal like domains proteoglycan 1)
- ZNF410 (zinc finger protein 410)
- SCD (stearoyl-CoA desaturase)
- HOXC10 (homeobox C10)
- HUNK (hormonally up-regulated Neu-associated kinase)
- ADCY5 (adenylate cyclase 5)
- NRAS (NRAS proto-oncogene, GTPase)
- E2F7 (E2F transcription factor 7)
- GPRASP2 (G protein-coupled receptor associated sorting protein 2)
- ARMCX5-GPRASP2 (ARMCX5-GPRASP2 readthrough)
- CEBPB (CCAAT enhancer binding protein beta)
- IRAG1 (inositol 1,4,5-triphosphate receptor associated 1)
- TRIM67 (tripartite motif containing 67)
- CZIB (CXXC motif containing zinc binding protein)
- PIGA (phosphatidylinositol glycan anchor biosynthesis class A)
- VMA22 (vacuolar ATPase assembly factor VMA22)
- CLIP3 (CAP-Gly domain containing linker protein 3)
- HMGB3 (high mobility group box 3)
- SFRP2 (secreted frizzled related protein 2)
- SINHCAF (SIN3-HDAC complex associated factor)
- PRKAB1 (protein kinase AMP-activated non-catalytic subunit beta 1)
- NRARP (NOTCH regulated ankyrin repeat protein)
- DNALI1 (dynein axonemal light intermediate chain 1)
- DUSP7 (dual specificity phosphatase 7)
- ZHX2 (zinc fingers and homeoboxes 2)
- CDH1 (cadherin 1)
- A1CF (APOBEC1 complementation factor)
- SDC3 (syndecan 3)
- CSNK1G1 (casein kinase 1 gamma 1)
- AGPS (alkylglycerone phosphate synthase)
- ZBTB44 (zinc finger and BTB domain containing 44)
- TXNDC5 (thioredoxin domain containing 5)
- PLPP6 (phospholipid phosphatase 6)
- CACNA1B (calcium voltage-gated channel subunit alpha1 B)
- HLF (HLF transcription factor, PAR bZIP family member)
- TMEM242 (transmembrane protein 242)
- BAGE3 (BAGE family member 3)
- BAGE2 (BAGE family member 2 (pseudogene))
- ABL2 (ABL proto-oncogene 2, non-receptor tyrosine kinase)
- ANAPC16 (anaphase promoting complex subunit 16)
- SF3B3 (splicing factor 3b subunit 3)
- MAF (MAF bZIP transcription factor)
- SLC7A1 (solute carrier family 7 member 1)
- MARK2 (microtubule affinity regulating kinase 2)
- CAV1 (caveolin 1)
- VWA5B1 (von Willebrand factor A domain containing 5B1)
- BAGE4 (BAGE family member 4)
- TRIM26 (tripartite motif containing 26)
- BAGE5 (BAGE family member 5)
- SH3BGRL2 (SH3 domain binding glutamate rich protein like 2)
- E2F2 (E2F transcription factor 2)
- HOXD1 (homeobox D1)
- VTI1A (vesicle transport through interaction with t-SNAREs 1A)
- PLA2G15 (phospholipase A2 group XV)
- FANCI (FA complementation group I)
- PPP4R3A (protein phosphatase 4 regulatory subunit 3A)
- RAB11FIP5 (RAB11 family interacting protein 5)
- INSYN2B (inhibitory synaptic factor family member 2B)
- RD3 (RD3 regulator of GUCY2D)
- ANKRD40 (ankyrin repeat domain 40)
- HLTF (helicase like transcription factor)
- IQSEC2 (IQ motif and Sec7 domain ArfGEF 2)
- FBXL20 (F-box and leucine rich repeat protein 20)
- NCAM1 (neural cell adhesion molecule 1)
- TENT4A (terminal nucleotidyltransferase 4A)
- ADNP2 (ADNP homeobox 2)
- CTTNBP2NL (CTTNBP2 N-terminal like)
- SZRD1 (SUZ RNA binding domain containing 1)
- NR2C2AP (nuclear receptor 2C2 associated protein)
- AP2B1 (adaptor related protein complex 2 subunit beta 1)
- PRM2 (protamine 2)
- CCDC167 (coiled-coil domain containing 167)
- SLTM (SAFB like transcription modulator)
- PITPNM2 (phosphatidylinositol transfer protein membrane associated 2)
- TCEANC2 (transcription elongation factor A N-terminal and central domain containing 2)
- RABL3 (RAB, member of RAS oncogene family like 3)
- CENPF (centromere protein F)
- GPR107 (G protein-coupled receptor 107)
- ILDR1 (immunoglobulin like domain containing receptor 1)
- TCF4 (transcription factor 4)
- NUDT18 (nudix hydrolase 18)
- PCDH7 (protocadherin 7)
- ACIN1 (apoptotic chromatin condensation inducer 1)
- FLRT3 (fibronectin leucine rich transmembrane protein 3)
- SLC6A4 (solute carrier family 6 member 4)
- STX3 (syntaxin 3)
- ESYT2 (extended synaptotagmin 2)
- FGFR1 (fibroblast growth factor receptor 1)
- TNPO2 (transportin 2)
- PPIF (peptidylprolyl isomerase F)
- CDC42SE2 (CDC42 small effector 2)
- SH2D1B (SH2 domain containing 1B)
- NUMBL (NUMB like endocytic adaptor protein)
- SLC8A1 (solute carrier family 8 member A1)
- ADARB1 (adenosine deaminase RNA specific B1)
- CAMK2G (calcium/calmodulin dependent protein kinase II gamma)
- CTDSPL (CTD small phosphatase like)
- DCLK3 (doublecortin like kinase 3)
- EGR1 (early growth response 1)
- FBXO32 (F-box protein 32)
- UBXN4 (UBX domain protein 4)
- MYO6 (myosin VI)
- TCERG1L (transcription elongation regulator 1 like)
- RAB22A (RAB22A, member RAS oncogene family)
- TSHZ3 (teashirt zinc finger homeobox 3)
- BTG1 (BTG anti-proliferation factor 1)
- FAM53C (family with sequence similarity 53 member C)
- STX11 (syntaxin 11)
- DDX54 (DEAD-box helicase 54)
- IER2 (immediate early response 2)
- SEMA6A (semaphorin 6A)
- PLXNA2 (plexin A2)
- NOVA1 (NOVA alternative splicing regulator 1)
- CENPBD1P (CENPB DNA-binding domain containing 1, pseudogene)
- SRCIN1 (SRC kinase signaling inhibitor 1)
- TRIQK (triple QxxK/R motif containing)
- VCP (valosin containing protein)
- TAOK1 (TAO kinase 1)
- OSBPL8 (oxysterol binding protein like 8)
- SPRY3 (sprouty RTK signaling antagonist 3)
- IDE (insulin degrading enzyme)
- FGF9 (fibroblast growth factor 9)
- CCDC97 (coiled-coil domain containing 97)
- STK16 (serine/threonine kinase 16)
- PFKFB4 (6-phosphofructo-2-kinase/fructose-2,6-biphosphatase 4)
- RORA (RAR related orphan receptor A)
- MAPK9 (mitogen-activated protein kinase 9)
- TMEM151B (transmembrane protein 151B)
- PELI2 (pellino E3 ubiquitin protein ligase family member 2)
- CREB1 (cAMP responsive element binding protein 1)
- DLGAP2 (DLG associated protein 2)
- CALN1 (calneuron 1)
- DDHD1 (DDHD domain containing 1)
- BCL2L15 (BCL2 like 15)
- KMT2D (lysine methyltransferase 2D)
- GAB1 (GRB2 associated binding protein 1)
- ENAH (ENAH actin regulator)
- TFCP2L1 (transcription factor CP2 like 1)
- HNRNPA3 (heterogeneous nuclear ribonucleoprotein A3)
- KCNN3 (potassium calcium-activated channel subfamily N member 3)
- THRB (thyroid hormone receptor beta)
